Organism: Xenopus laevis
Source: Gene Ontology annotations
Aspect: molecular function
Evidence codes: IEA electronic annotation

Genes annotated directly: enables, IEA (29):
ccna2.L ccna2.S ccnb1.2.L ccnb1.2.S ccnb1.L ccnb1.S ccnb2.L ccnb2.S ccnb3.L ccnb3.S ccnc.L ccnd2.L ccnd2.S ccnh.L ccnk.L ccnk.S ccnl1.L ccnl1.S ccnl2.L ccnl2.S ccnq.S ccnt1.L ccnt1.S ccnt2.L ccnt2.S
cks1b.L cks1b.S cks2.L cks2.S

Further genes annotated to more specific terms (13):
cdk5r1.L, cdk5r1.S, cdk5r1l.L, cdk5r1l.S, cdk5r2.L, cdk5r2.S, cdkn1a.L, cdkn1a.S, cdkn1b.S, cdknx.L, hexim1.L, hexim1.S, mnat1.L

GO term: cyclin-dependent protein serine/threonine kinase regulator activity
Modulates the activity of a cyclin-dependent protein serine/threonine kinase, enzymes of the protein kinase family that are regulated through association with cyclins and other proteins.
Identifier: GO:0016538
Parent terms: is a cyclin-dependent protein kinase regulator activity
Child terms with annotated genes: cyclin-dependent protein serine/threonine kinase inhibitor activity (6); cyclin-dependent protein serine/threonine kinase activator activity (7)
